# TG(14:0/18:3(9Z,12Z,15Z)/20:4(8Z,11Z,14Z,17Z))

Organism: Homo sapiens
Source: Harmonizome dataset HMDB Metabolites of Enzymes
Set type: metabolite
Association: protein-metabolite associations by manual literature curation
Measurement: association by literature curation

Genes (34):
- PLB1 (phospholipase B1)
- MGLL (monoglyceride lipase)
- P4HB (prolyl 4-hydroxylase subunit beta)
- APOE (apolipoprotein E)
- CPT1A (carnitine palmitoyltransferase 1A)
- CD36 (CD36 molecule (CD36 blood group))
- CPT2 (carnitine palmitoyltransferase 2)
- LIPC (lipase C, hepatic type)
- LIPE (lipase E, hormone sensitive type)
- PNLIP (pancreatic lipase)
- CETP (cholesteryl ester transfer protein)
- MOGAT3 (monoacylglycerol O-acyltransferase 3)
- APOA5 (apolipoprotein A5)
- LIPG (lipase G, endothelial type)
- LIPF (lipase F, gastric type)
- MTTP (microsomal triglyceride transfer protein)
- CES1 (carboxylesterase 1)
- CPT1B (carnitine palmitoyltransferase 1B)
- MOGAT2 (monoacylglycerol O-acyltransferase 2)
- APOB (apolipoprotein B)
- APOA1 (apolipoprotein A1)
- LIPA (lipase A, lysosomal acid type)
- CEL (carboxyl ester lipase)
- MOGAT1 (monoacylglycerol O-acyltransferase 1)
- PNLIPRP1 (pancreatic lipase related protein 1)
- DGAT1 (diacylglycerol O-acyltransferase 1)
- PNPLA4 (patatin like domain 4, phospholipase and triacylglycerol lipase)
- APOC3 (apolipoprotein C3)
- DGAT2 (diacylglycerol O-acyltransferase 2)
- SLC27A1 (solute carrier family 27 member 1)
- APOA4 (apolipoprotein A4)
- LPL (lipoprotein lipase)
- PNPLA3 (patatin like domain 3, 1-acylglycerol-3-phosphate O-acyltransferase)
- PNLIPRP2 (pancreatic lipase related protein 2 (gene/pseudogene))

Link: http://www.hmdb.ca/metabolites/HMDB42776
